Organism: Caenorhabditis elegans
Source: Alliance of Genome Resources curated wild-type expression

Genes expressed here (21):
- akt-1 (Serine/threonine-protein kinase akt-1): (Nematoda Life Stage, in situ reporter) PMID:9716402
- akt-2 (Serine/threonine-protein kinase akt-2): (Nematoda Life Stage, in situ reporter) PMID:9716402
- asna-1 (ATPase asna-1): (Nematoda Life Stage, in situ reporter) PMID:7581455
- C30G4.4 (TSC22 domain family protein 1;TSC22 domain family protein 1-like;TSC22 domain family protein 3): (adult Ce, in situ reporter) PMID:22901814; (L3 larva Ce, in situ reporter) PMID:22901814
- csq-1 (Calsequestrin): (Nematoda Life Stage, in situ reporter) PMID:11058082
- ent-1 (Equilibrative nucleoside transporter 3): (Nematoda Life Stage, in situ reporter) PMID:15371014
- ent-2 (Equilibrative nucleoside transporter 3): (Nematoda Life Stage, in situ reporter) PMID:15371014
- flr-4 (Serine/threonine-protein kinase flr-4): (Nematoda Life Stage, in situ reporter) PMID:15647385
- gon-14 (HAT C-terminal dimerization domain-containing protein): (Nematoda Life Stage, in situ reporter) PMID:15133127
- grd-13 (GRounDhog (hedgehog-like family)): (Nematoda Life Stage, in situ reporter) PMID:17076889
- itr-1 (Inositol 1,4,5-trisphosphate receptor itr-1): (Nematoda Life Stage, in situ reporter) PMID:10610772; (Nematoda Life Stage, in situ reporter) PMID:11237590
- lin-2 (Protein lin-2): (Nematoda Life Stage, expression assay) PMID:33526581
- ltd-1 (Lim and transglutaminase domain protein ltd-1): (Nematoda Life Stage, in situ reporter) PMID:12204272; (Nematoda Life Stage, in situ reporter) PMID:21611156
- mkk-4 (MAP kinase kinase mkk-4): (Nematoda Life Stage, in situ reporter) PMID:11733138
- mps-4 (MinK-related peptide, potassium channel accessory subunit protein 4): (Nematoda Life Stage, immunohistochemistry) PMID:17491013
- ncx-2 (Calx-beta domain-containing protein;Sodium/calcium exchanger membrane region domain-containing protein): (Nematoda Life Stage, in situ reporter) PMID:23893482
- ncx-8 (Sodium/calcium exchanger membrane region domain-containing protein): (Nematoda Life Stage, in situ reporter) PMID:23893482
- pezo-1 (Piezo-type mechanosensitive ion channel component 1): (Nematoda Life Stage, in situ reporter) PMID:35100363
- phaf-1 (PHAF1 protein T01G9.2): (adult Ce, in situ reporter) PMID:38869949
- srr-2 (Gustatory receptor): (Nematoda Life Stage, in situ reporter) PMID:29293491
- tps-1 (Alpha,alpha-trehalose-phosphate synthase): (dauer larva Ce, in situ reporter) PMID:26290173

Structure: isthmus
a section of pharynx of which muscles contract with a peristaltic motion.
Identifier: WBbt:0003734
Parent terms: is a pharyngeal segment
